Prochlorothrix hollandica: curated Gene Ontology annotations
Source: UniProt-GOA
Evidence codes: EXP inferred from experiment; ISS sequence or structural similarity

carboxysome (cellular component, GO:0031470)
- cbbS (Ribulose bisphosphate carboxylase small subunit): located in, ISS

plasma membrane-derived thylakoid membrane (cellular component, GO:0031676)
- pcbA (Chlorophyll a/b light-harvesting protein PcbA): located in, ISS
- petE (Plastocyanin): located in, EXP PMID:10213601
- pcbB (Chlorophyll a/b light-harvesting protein PcbB): located in, ISS
- pcbC (Chlorophyll a/b light-harvesting protein PcbC): located in, ISS

5'-3' RNA polymerase activity (molecular function, GO:0034062)
- rpoC1 (DNA-directed RNA polymerase subunit gamma): enables, ISS
